GO term: positive regulation of ruffle assembly
Species: Xenopus laevis
Database: Gene Ontology annotations
Description: Any process that activates or increases the frequency, rate or extent of ruffle assembly.
Identifier: GO:1900029
Synonyms: positive regulation of membrane ruffle formation; positive regulation of membrane ruffling; up regulation of membrane ruffle formation; up regulation of membrane ruffling
Parent terms: is a positive regulation of plasma membrane bounded cell projection assembly; is a regulation of ruffle assembly
Regulates: positively regulates ruffle assembly
Aspect: biological process
Evidence codes: ISS sequence or structural similarity

Genes annotated directly: acts upstream of or within, ISS (4):
- def8.L (differentially expressed in FDCP 8 homolog L homeolog)
- def8.S (differentially expressed in FDCP 8 homolog S homeolog)
- ndel1.L (nudE neurodevelopment protein 1 like 1 L homeolog)
- ndel1.S (nudE neurodevelopment protein 1 like 1 S homeolog)
